# BCR

Organism: Homo sapiens
Source: Harmonizome dataset Pathway Commons Protein-Protein Interactions
Set type: interacting protein
Association: protein-protein associations from low-throughput or high-throughput protein-protein interaction data
Measurement: association by data aggregation

breakpoint cluster region. A reciprocal translocation between chromosomes 22 and 9 produces the Philadelphia chromosome, which is often found in patients with chronic myelogenous leukemia. The chromosome 22 breakpoint for this translocation is located within the BCR gene. The translocation produces a fusion protein which is encoded by sequence from both BCR and ABL, the gene at the chromosome 9 breakpoint. Although the BCR-ABL fusion protein has been extensively studied, the function of the normal BCR gene product is not clear. The protein has serine/threonine kinase activity and is a GTPase-activating protein for p21rac. Two transcript variants encoding different isoforms have been found for this gene. [provided by RefSeq, Jul 2008] (NCBI Entrez Gene Database, 613)

Genes (714):
HSPH1, MAPKAP1, HUNK, GTPBP4, NEK9, ATP2B1, PSMC3, SPEG, PDZK1, GAREM1, TXK, RADIL, ZNF121, PRPF19, MYO9B, ATP5MF, WASF2, NUP133, EPS15L1, NOLC1, CSNK2B, SHOC2, PPP1R9A, EPHA7, KITLG,
COPG1, KLRK1, YWHAH, MAP3K3, RGS12, EP400, PLRG1, RUVBL2, CRKL, VAV1, TJP2, TCOF1, CCT2, BAIAP2, PNN, JAK1, SHQ1, FBRSL1, RBBP6, SLC25A5, CD28, XRCC5, DDX3X, MCM7, RHOC,
WDR5, BABAM1, FGFR3, STAT5B, SMARCC1, PIK3CB, FER, DNM3, PIK3C2B, SNX4, CTTN, IWS1, TFG, STRN, PRPF6, PSMC4, IGHG1, WASL, ARL1, PTPN6, CTNND1, MARK4, CCDC59, AP2M1, FGF7,
AFDN, NOP56, GABRR1, GNG10, PCBP1, AKT3, RAC3, SAP30BP, PIP5K1A, FCGR3A, FBRS, RHOBTB1, KDM4A, BRD3, EFCAB14, FGFR4, RNGTT, PSMB5, ZNF281, CDH1, NDUFS3, HSPA4, PIK3R2, MSH3, SPTLC1,
TYK2, DHX15, KDR, RING1, FGF10, WDR77, PTPN14, RB1, ETV6, CSNK2A2, DYNC1H1, HSPB1, ABI2, GNG2, ATP1A1, LONP1, YLPM1, ZBTB2, IRS4, GSK3B, RHOQ, PPP1R9B, TUBG1, EIF2AK4, PKN3,
FGF2, RNF111, GCDH, CDC42, FGF18, SLC25A6, GNB1, HADHB, RACK1, TEC, INSR, PRKDC, CRTAP, PTPN1, USP12, COPG2, NAF1, RHOF, ARK2N, P3H1, WDR6, PIP4K2C, LCK, UNC119, PIK3CD,
IPO7, PTGES3, MAP4K2, HNRNPA0, PSMB1, ABI1, ARHGAP20, ASAP1, HSPA8, GIPC1, GAB2, IGHG3, GRK5, DNAJA2, RRP1B, RUVBL1, UBASH3B, DKC1, KHDRBS1, GNG8, CDK11A, SPINDOC, RAC1, CD2AP, PIK3R1,
TCP1, CCT6A, FGF5, SUPT6H, PTPN18, PIP5K1C, NISCH, PTPN11, HELLS, PSMA1, RFC5, AURKA, ELOB, RNF2, PLCG1, MMS19, EIF3E, MAP3K4, PSMB3, CCNL2, GTF2I, PDPK1, TCF7, ZBTB33, TNK2,
MAP4K3, AHCYL2, KIT, FGF22, IRAK1, MARK2, AP3M1, HASPIN, PIP4K2A, PSME4, ERBB4, WIPF3, GNG11, UBB, IRS2, LAT2, PPP1CC, CTNNB1, PLK1, XPO1, IRS1, FRS2, EGF, PRKAA1, GSK3A,
KLB, AP2A2, GNG13, PIP5K1B, C1QBP, AASS, HIRIP3, GNB4, CBL, KMT2A, AAK1, CFTR, POLR2B, HACD3, SNX18, DOCK4, CBLB, S100A7, GNG12, LRPPRC, WASF3, FANCD2, RYR2, MSH2, SAP18,
ERBB3, IGKC, GANAB, ABL2, TERF1, BTC, HDAC1, PDGFA, SFN, BMP2K, FGF19, REPS1, TNKS2, GTF3C3, PTK2, SYNJ1, LIMK2, HCK, EIF4A1, HIF1A, HSPD1, PPP5C, CSK, HNF1A, PSMC2,
RHOV, RAC2, TTC27, UBR2, SDAD1, MEA1, BMPR1A, ARF4, SYK, SKP1, BCAS2, TESK2, DLG1, SRC, WRN, TYROBP, ACVR1, NUMB, B2M, RPN1, KPNA2, USP1, RASA1, EFTUD2, EIF4ENIF1,
TREM2, HUWE1, JAK2, NRP1, PRRC2C, SNRNP200, PTPRJ, CD247, APBA3, NDUFS2, IGHG2, TOP1, CYFIP2, SRRM1, PSMC6, CRK, SH3PXD2B, ERBIN, MSH6, HAGHL, RAD54L, IGKV1-5, IQGAP3, PSMD3, RFC3,
NKAPD1, ELP1, SH3PXD2A, NDUFA5, DDR1, CHTF18, CAMK2G, GTF3C2, VEGFA, ALDH18A1, STAMBP, VAV2, PPP1CA, TOP2A, SQSTM1, CSNK2A1, PTPN12, RHOD, AGER, RIPK2, SHC1, TUBGCP2, AHSA1, NOP10, CEPT1,
XRN1, GNG3, GPN1, AP2B1, IGKV4-1, POLR2G, PRMT1, CCT8, RHOBTB2, PIK3R6, MTOR, STK11, MAP4K5, DNM2, SMARCA5, HSPA7, PSMC1, IDH3B, PPP6C, TP53, THEM6, PPIB, ATF2, MOGS, GNB5,
FGF6, EIF3I, CCN1, ERBB2, AURKB, RHOG, WASF1, PSMA5, WDR44, TRRAP, PSTPIP2, PIK3CA, FGF4, PKMYT1, ARAP1, SEC61A1, HSPA2, GRB2, HNRNPA2B1, TMPO, PIP4K2B, AP2A1, CDH3, ARHGEF10, GAREM2,
CD3G, DNM1, FBXW8, PDGFB, MYBBP1A, GNG4, ZNF639, MAPK9, NUP153, RPP30, EIF3B, DPM1, NRG1, CCT3, DDX1, CD19, SLC25A12, TAOK1, TRMT1L, NDUFS1, RHOT2, MAPK1, RAF1, SIK2, SUCLG1,
AXL, FGFR1, YWHAQ, LYN, HACL2, GCN1, RAD51AP1, SOS2, IGF2BP2, LRRK1, RHOU, HSP90AA1, GNB2, GNB3, EGFR, ASS1, EPHB4, HADHA, GRAP, FAU, PDGFRB, WIPF2, PSMA2, IGSF21, YWHAB,
BRK1, SOS1, DNAJB6, DMWD, IPO13, ITK, NELFE, AIFM1, TBK1, LNX1, PABIR2, PSMD4, COIL, IGLC2, KLRC2, OAT, FGF16, NRG4, TSG101, ARHGAP12, YES1, CSRP1, EEF1G, IPO9, KLRD1,
EIF3H, GAK, UBE3C, BTK, SLC25A11, DIMT1, POLD1, NONO, IQGAP2, NUCLEOLIN, MARS1, PSMB4, DOCK5, ETFA, TRAT1, SH2D2A, HGS, SIRPA, PDGFRA, DDX52, AKT2, NCKAP1, CDK11B, BRAF, GRAP2,
PTGES2, SLAIN2, NECAP2, TNK1, GPATCH2, INPPL1, KPNA4, HNRNPF, H2BC13, IDH3G, CD80, PIK3R3, CCT5, PLOD3, MAPK3, HLA-E, FCGR2A, DEK, STAT5A, IDH3A, PRKD2, ULK3, ATP2A2, NHP2, MAX,
AUTS2, EIF3A, HNRNPK, IGLC1, C11orf58, LGALS3, PIK3AP1, RNH1, PSMA4, TTYH2, MAPK14, WEE1, GTF3C1, PTK2B, EPS15, AP1B1, TAOK3, DDX20, YAF2, DCAF7, GAB1, IPO4, KL, PSMA7, MRPS22,
HSPA1L, IGLC6, COPB1, ATP5F1C, B3GNT9, ARAF, CSE1L, CCT4, FBL, FGF8, CDC37, FGF23, EPHB2, WDR48, GNGT1, BMPR1B, HBEGF, MYO5C, MASP1, SNHG32, RHOT1, TRMT11, ASAP2, XPOT, NKAP,
UBC, AP2S1, SLC25A13, RYBP, KIRREL1, U2SURP, SQOR, PSME2, IGF2BP1, PXN, FYN, XPO5, CHD4, DIAPH1, STUB1, ERRFI1, IGHG4, COQ8A, MYCBP2, SET, MYO9A, HSP90AB1, FGD6, PIK3R5, PLCG2,
POLR2A, LAT, AKT1, FCHO2, PELO, GNG7, SMC2, ALDH1B1, PPT1, WDR20, LCP2, EIF3J, ACOT8, RHOH, NEK11, TARBP1, PIK3CG, TGFBR1, ABL1, IGLC3, TAB1, SLIT2, FGFR2, HIGD1A, ODR4,
PPM1B, PSME3, RHOA, VPS28, ARHGEF2, BOP1, UBR5, DOK1, XRCC6, ACTL6A, FGF17, GRB10, MAP2K2, PSMD2, TUBA4A, NLK, PHLPP1, ABCB7, GNGT2, MYCBP, AHCYL1, CDK1, CDC5L, LMNA, CCNL1,
GPC4, PSMA3, EIF2AK1, P4HA1, IL3, WDR70, RHOB, NRG3, CUL4B, YWHAZ, YWHAG, HDAC2, FGF1, SDC2, BLK, WIPF1, FGF20, MAPK10, RPN2, CD86, ZC3H18, ELMO2, SLC25A1, RFC2, ERCC3,
RHOJ, AKAP8L, MRPS34, EREG, FGF9, VAV3, POLR2I, GTF3C4, STK16, SSR4, PHLPP2, PCGF3, FES, AKAP8, SH2D5, KPNB1, PCGF5, GIT1, ZNF687, FBXW7, TRIM28, BRD2, PPP2R1A, MYC, SMC4,
SARS1, DNAJA3, GPN3, NRG2, RANBP2, POLE, GNG5, CLTC, NDUFA8, THRAP3, YWHAE, FCGR1A, FGF3, INPP5D

Link: http://www.ncbi.nlm.nih.gov/gene/613
